Organism: Xenopus tropicalis
Source: Gene Ontology annotations
Aspect: molecular function
Evidence codes: IBA biological aspect of ancestor; IDA direct assay; IEA electronic annotation; IPI physical interaction; ISS sequence or structural similarity

Genes annotated directly (6):
- lgr4 (leucine-rich repeat containing G protein-coupled receptor 4): enables, IPI with lgr4 PMID:23891289
- otop3 (otopetrin 3): enables, IDA PMID:30973323; IBA
- panx1 (pannexin 1): enables, IPI with panx1 PMID:32231289
- tk1 (thymidine kinase 1): enables, IPI with tk1 PMID:23351158
- trpv4 (transient receptor potential cation channel, subfamily V, member 4): enables, IPI with trpv4 PMID:29483651
- ttr (transthyretin): enables, ISS; IEA

Genes annotated directly: enables, IEA (81):
- abcb10 (ATP binding cassette subfamily B member 10)
- appl1 (adaptor protein, phosphotyrosine interacting with PH domain and leucine zipper 1)
- atg16l1 (autophagy related 16 like 1)
- bnip3 (BCL2/adenovirus E1B 19kDa interacting protein 3)
- bnip3l (BCL2/adenovirus E1B 19kDa interacting protein 3-like)
- castor1 (cytosolic arginine sensor for mTORC1 subunit 1)
- castor2 (cytosolic arginine sensor for mTORC1 subunit 2)
- cda (cytidine deaminase)
- cep57 (centrosomal protein 57kDa)
- cep57l1 (centrosomal protein 57kDa-like 1)
- dctpp1 (dCTP pyrophosphatase 1)
- dgcr8 (DGCR8 microprocessor complex subunit)
- dnm1l (dynamin 1-like)
- epm2a (epilepsy, progressive myoclonus type 2A, Lafora disease (laforin))
- gopc (golgi-associated PDZ and coiled-coil motif containing)
- grpel1 (GrpE-like 1, mitochondrial)
- gstm1 (glutathione S-transferase mu 1)
- lnx2 (ligand of numb-protein X 2)
- LOC100485704 (zinc finger protein 585A-like)
- LOC100486155 (zinc finger protein 585A-like)
- LOC100487805 (gastrula zinc finger protein XlCGF26.1-like)
- LOC100489584 (oocyte zinc finger protein XlCOF6.1-like)
- LOC100490952 (zinc finger protein 585A)
- LOC100492742 (zinc finger protein 271)
- LOC100493516 (zinc finger protein 585A-like)
- LOC100493685 (zinc finger protein 665-like)
- LOC100493847 (gastrula zinc finger protein XlCGF58.1-like)
- LOC100494024 (zinc finger protein 665-like)
- LOC100497230 (zinc finger protein 585B-like)
- LOC100497293 (oocyte zinc finger protein XlCOF6-like)
- LOC100498644 (gastrula zinc finger protein XlCGF57.1-like)
- LOC101730779 (oocyte zinc finger protein XlCOF6-like)
- LOC101732603 (gastrula zinc finger protein XlCGF26.1-like)
- LOC101732639 (zinc finger protein 420)
- LOC101733711 (oocyte zinc finger protein XlCOF6-like)
- LOC101733897 (gastrula zinc finger protein XlCGF8.2DB-like)
- LOC101735265 (gastrula zinc finger protein XlCGF26.1-like)
- LOC105947722 (gastrula zinc finger protein XlCGF49.1-like)
- LOC105947919 (zinc finger protein 271-like)
- LOC108644829 (gastrula zinc finger protein XlCGF8.2DB-like)
- LOC108647860 (oocyte zinc finger protein XlCOF6-like)
- LOC116406463 (gastrula zinc finger protein XlCGF8.2DB-like)
- LOC116406477 (gastrula zinc finger protein XlCGF57.1-like)
- LOC116406489 (gastrula zinc finger protein XlCGF58.1-like)
- LOC116407624 (oocyte zinc finger protein XlCOF7.1-like)
- LOC116411608 (zinc finger protein 665-like)
- LOC116411624 (gastrula zinc finger protein XlCGF57.1-like)
- lrrtm1 (leucine rich repeat transmembrane neuronal 1)
- mdm2 (MDM2 proto-oncogene)
- myom1 (myomesin 1)
- nampt (nicotinamide phosphoribosyltransferase)
- nectin3 (poliovirus receptor-related 3)
- npm1 (nucleophosmin (nucleolar phosphoprotein B23, numatrin))
- pak1 (p21 protein (Cdc42/Rac)-activated kinase 1)
- pld6 (phospholipase D family member 6)
- prdm6 (PR domain 6)
- rprd1a (regulation of nuclear pre-mRNA domain containing 1a)
- rprd1b (regulation of nuclear pre-mRNA domain containing 1B)
- sgta (small glutamine rich tetratricopeptide repeat co-chaperone alpha)
- sgtb (small glutamine rich tetratricopeptide repeat co-chaperone beta)
- smad2 (SMAD family member 2)
- sqstm1 (sequestosome 1)
- stra6 (signaling receptor and transporter of retinol STRA6)
- sumf1 (sulfatase modifying factor 1)
- sumf2 (sulfatase modifying factor 2)
- syne1 (spectrin repeat containing, nuclear envelope 1)
- syt14 (synaptotagmin 14)
- tfg (trafficking from ER to golgi regulator)
- tirap (toll-interleukin 1 receptor (TIR) domain containing adaptor protein)
- tmem38a (transmembrane protein 38A)
- tmem38b (transmembrane protein 38B)
- tpcn1 (two pore segment channel 1)
- trim32 (tripartite motif containing 32)
- trip13 (thyroid hormone receptor interactor 13)
- tyr (tyrosinase)
- was (WASP actin nucleation promoting factor)
- znf132 (zinc finger protein 436-like)
- znf33a (zinc finger protein 33A)
- znf33bl (zinc finger protein 33B like)
- znf526 (zinc finger protein 526)
- znf81 (zinc finger protein 81)

Genes annotated directly: enables, ISS (12):
gfod1 agr2 vcp ddi2 cybrd1 prmt1 nt5c2 rlim lnpk nap1l1 dvl2 cs

Genes annotated directly: enables, IBA (9):
- gnpda2 (glucosamine-6-phosphate deaminase 2)
- otop1.2 (otopetrin-1 gene 2)
- LOC101731639 (proton channel OTOP3)
- gnmt (glycine N-methyltransferase)
- LOC101731580 (proton channel OTOP3)
- ctps1 (CTP synthase 1)
- otop1 (otopetrin 1)
- gnpda1 (glucosamine-6-phosphate deaminase 1)
- ctps2 (CTP synthase 2)

Shown not to apply (1):
- elavl1 (ELAV like RNA binding protein 1): enables, ISS

Further genes annotated to more specific terms (53):
hpd, prps2, chuk, ret, vapb, mgat4a, hip1, crppa, nr6a1, hpd-like.2, nadk2, hip1r, hspb8, pde2a, LOC101732858, vps25, hey1, gpd1l, fmr1, sephs1, acod1la, naa60, rbpms2, coq9, rabl3,
tarbp2, tesc, ern2, qtrt2, gdf3, cenpf, dst, terf2, actn1, grpel2, uba5, terf1, cisd2, pdcd6, jam3, acod1, mid1, ern1, tpi1, ficd, gpd1, ldb1, rab11fip4, rag1, dgkd,
acod1lb, stk10, atp5if1

GO term: identical protein binding
Binding to an identical protein or proteins.
Identifier: GO:0042802
Synonyms: isoform-specific homophilic binding
Parent terms: is a protein binding
Child terms with annotated genes: protein homodimerization activity (55)
